# ribokinase activity

Organism: Caenorhabditis elegans
Source: Gene Ontology annotations
Aspect: molecular function
Evidence codes: IBA biological aspect of ancestor; IEA electronic annotation

Catalysis of the reaction: ATP + D-ribose = ADP + D-ribose 5-phosphate.

Genes annotated directly (1):
- F07A11.5 (Ribokinase): enables, IEA; IBA

Identifier: GO:0004747
Parent terms: is a phosphotransferase activity, alcohol group as acceptor; is a carbohydrate kinase activity
